Organism: Homo sapiens
Source: miEAA, NPInter mature

microRNAs (53):
- hsa-miR-4738-3p
- hsa-miR-6128
- hsa-miR-4706
- hsa-miR-1275
- hsa-miR-4271
- hsa-miR-4649-3p
- hsa-miR-515-3p
- hsa-miR-519e-3p
- hsa-miR-1236-3p
- hsa-miR-4281
- hsa-miR-185-3p
- hsa-miR-1224-3p
- hsa-miR-4741
- hsa-miR-766-3p
- hsa-miR-4690-3p
- hsa-miR-3199
- hsa-miR-3927-3p
- hsa-miR-937-3p
- hsa-miR-548c-3p
- hsa-miR-4699-3p
- hsa-miR-3197
- hsa-miR-4728-3p
- hsa-miR-381-3p
- hsa-miR-802
- hsa-miR-1238-3p
- hsa-miR-4743-3p
- hsa-miR-888-3p
- hsa-miR-548a-3p
- hsa-miR-6075
- hsa-miR-3916
- hsa-miR-4652-3p
- hsa-miR-549a-3p
- hsa-miR-186-3p
- hsa-miR-4668-3p
- hsa-miR-548ar-3p
- hsa-miR-383-5p
- hsa-miR-584-3p
- hsa-miR-4749-3p
- hsa-miR-151a-3p
- hsa-miR-371a-3p
- hsa-miR-3198
- hsa-miR-553
- hsa-miR-4496
- hsa-miR-5584-5p
- hsa-miR-1234-3p
- hsa-miR-3120-3p
- hsa-miR-4775
- hsa-miR-3127-3p
- hsa-miR-3686
- hsa-miR-6089
- hsa-miR-3173-3p
- hsa-miR-4711-3p
- hsa-miR-608

microRNA set: WT1-AS
